GO term: viral RNA genome replication
Species: Mus musculus
Database: Gene Ontology annotations
Description: The replication of a viral RNA genome.
Identifier: GO:0039694
Parent terms: is a viral genome replication; is a RNA biosynthetic process
Child terms with annotated genes: negative stranded viral RNA replication (4); single stranded viral RNA replication via double stranded DNA intermediate (1)
Aspect: biological process
Evidence codes: IEA electronic annotation; ISO sequence orthology

Genes annotated directly (2):
- Pcbp1 (poly(rC) binding protein 1): involved in, IEA; ISO
- Pcbp2 (poly(rC) binding protein 2): involved in, ISO

Further genes annotated to more specific terms (5):
- Atg5 (autophagy related 5)
- Smarcb1 (SWI/SNF related BAF chromatin remodeling complex subunit B1)
- Atg16l1 (autophagy related 16 like 1)
- Atg7 (autophagy related 7)
- Atg16l2 (autophagy related 16 like 2)
